Organism: Homo sapiens
Source: Gene Ontology annotations
Aspect: biological process
Evidence codes: ISS sequence or structural similarity

Genes annotated directly (1):
- PAX2 (paired box 2): involved in, ISS

Further genes annotated to more specific terms (5):
PHACTR4, SOX11, TFAP2A, WNT16, WNT5A

GO term: optic cup morphogenesis involved in camera-type eye development
The invagination of the optic vesicle to form two-walled indentations, the optic cups, that will go on to form the retina. This process begins with the optic vesicle becoming a two-walled structure and its subsequent shape changes. It does not include the fate commitment of cells to become the pigmented retina and the neural retina. An example of this process is found in Mus musculus.
Identifier: GO:0002072
Synonyms: optic cup morphogenesis involved in camera-style eye development
Parent terms: is a morphogenesis of embryonic epithelium; part of embryonic camera-type eye formation
Child terms with annotated genes: optic cup formation involved in camera-type eye development (2); optic cup structural organization (1); closure of optic fissure (2)
